SALL3 (spalt like transcription factor 3)
Homo sapiens, TFLink, small-scale evidence

Targets (2):
- DNMT3A (DNA methyltransferase 3 alpha): chromatin immunoprecipitation assay, inferred by curator [GTRD, TRRUST]; PMID 19139273, 29087512, 27924024
- HDAC9 (histone deacetylase 9): chromatin immunoprecipitation assay, inferred by curator [GTRD, TRRUST]; PMID 29087512, 27924024, 18332107
